# VTI1B

Organism: Homo sapiens
Source: Harmonizome dataset Pathway Commons Protein-Protein Interactions
Set type: interacting protein
Association: protein-protein associations from low-throughput or high-throughput protein-protein interaction data
Measurement: association by data aggregation

vesicle transport through interaction with t-SNAREs 1B.  (NCBI Entrez Gene Database, 10490)

Genes (80):
DNAJC13, ADRA2C, GGH, IST1, SLC6A2, STOM, TMOD3, TACSTD2, GOLGB1, ADRA1A, TM9SF1, SCFD1, STX4, SNAP29, NCSTN, CHMP1B, SERPINA3, CHMP3, ATP6V1H, ATP6V1B2, VAMP2, CD63, NAPA, ADRA2A, FLOT1,
ATP6V0A1, STX12, CHMP1A, ATP6V1C1, STX5, VAMP3, NAPG, MYO1B, UBC, STX8, GNA11, CHMP4B, MYO1D, STX6, ADRA1B, DNAJC5, SLC35F6, SCARB2, GBA1, VAMP4, ATP6V1A, LAMP2, SLC6A3, LAMP1, RAB22A,
TFRC, MITD1, ADRA2B, CD9, SNAP23, FTH1, TNK2, RAB35, CHMP2B, LAMTOR1, MYOF, VAMP8, CHMP5, PLBD1, NSF, ATP6V1B1, ATP6V1G1, ATP6V1E1, MYO3B, ATP6V1D, RRAS, BANF1, GNB1, S100A11, PKP4,
VAMP7, CTSD, TMEM192, RALB, STX7

Link: http://www.ncbi.nlm.nih.gov/gene/10490
